Compound: PD139275
Species: Homo sapiens
Database: Probes & Drugs

Targets (4):
- ABHD6 (abhydrolase domain containing 6, acylglycerol lipase): biochemical pActivity 4.02
- FAAH (fatty acid amide hydrolase): covalent; biochemical pActivity 9.05
- MGLL (monoglyceride lipase): biochemical pActivity 6.0
- CES1D: biochemical pActivity 6.7
